Organism: Saccharomyces cerevisiae S288C
Source: Gene Ontology annotations
Aspect: biological process
Evidence codes: IMP mutant phenotype; NAS non-traceable author statement

Genes annotated directly (4):
- CMP2 (calcineurin catalytic subunit A): involved in, NAS PMID:8798496
- CNB1 (calcineurin regulatory subunit B): involved in, NAS PMID:8798496
- CNA1 (calcineurin catalytic subunit A): involved in, NAS PMID:8798496
- CDC42 (Rho family GTPase CDC42): involved in, IMP PMID:21435037

Complexes and other annotated entities (2):
- Calcineurin complex variant 1: involved in, NAS PMID:8798496
- Calcineurin complex variant 2: involved in, NAS PMID:8798496

Further genes annotated to more specific terms (8):
- BUD14 (protein phosphatase regulator BUD14)
- ECM25 (Ecm25p)
- GLC7 (type 1 serine/threonine-protein phosphatase catalytic subunit GLC7)
- KEL1 (Kel1p)
- KEL2 (Kel2p)
- OPT2 (Opt2p)
- RHO5 (Rho family GTPase RHO5)
- VIP1 (inositol polyphosphate kinase VIP1)

GO term: regulation of cell morphogenesis
Any process that modulates the frequency, rate or extent of cell morphogenesis. Cell morphogenesis is the developmental process in which the shape of a cell is generated and organized.
Identifier: GO:0022604
Parent terms: is a regulation of anatomical structure morphogenesis
Regulates: regulates cell morphogenesis
Child terms with annotated genes: regulation of cell shape (5); positive regulation of cell morphogenesis (1); regulation of unidimensional cell growth (3)
